# toxin activity

Organism: Arabidopsis thaliana
Source: Gene Ontology annotations
Aspect: molecular function
Evidence codes: IEA electronic annotation; TAS traceable author statement

Interacting selectively with one or more biological molecules in another (target) organism, initiating pathogenesis (leading to an abnormal, generally detrimental state) in the target organism. The activity should refer to an evolved function of the active gene product, i.e. one that was selected for. Examples include the activity of botulinum toxin, and snake venom.

Genes annotated directly (4):
- AT1G66100 (Plant thionin): enables, IEA
- AT2G15010 (Plant thionin): enables, IEA
- THI2.1 (thionin 2.1): enables, TAS PMID:8552715; IEA
- THI2.2 (thionin 2.2): enables, TAS PMID:8552715; IEA

Identifier: GO:0090729
Synonyms: toxin receptor binding
Parent terms: is a molecular_function
